Organism: Drosophila melanogaster
Source: FlyEnrichr library GO Biological Process GeneRIF Predicted zscore
Set type: genes predicted for the term from their co-expression with genes already linked to it

Genes (92):
Asx, Atx2, Axn, bab2, Bruce, bs, Btk, Ca-alpha1D, cac, Calx, CanA1, CenG1A, cic, cno, crb, ct, Dab, DCP2, DCTN1-p150, Dg, dlp, DMAP1, dnr1, enok, erm,
Fife, flfl, fru, fs(1)h, ftz-f1, Fur1, GEFmeso, GluClalpha, GluRIIB, Gr22e, Gr5a, hppy, InR, Ir84a, kel, Khc-73, kis, Klp98A, larp, Letm1, lgs, lilli, LIMK1, mask, mon2,
Mrtf, na, NaCP60E, Nmdar1, nompC, Nup98-96, oc, Or83c, oxt, pain, pan, pasha, Patronin, Piezo, psq, pyd, pyr, RanBPM, RhoGAP100F, sdk, seq, Sh, shn, shot, sima,
siz, sli, Slik, slo, spen, Spt5, srp, Srrm1, syd, Syx1A, tay, Tollo, trio, unc-5, Vav, vn, Wnt4

Gene set: somatic sex determination (GO:0018993)
